positive regulation of CD8-positive, alpha-beta T cell differentiation (GO:0043378)
Homo sapiens, miEAA, GO Annotations indirect mature

microRNAs (170):
hsa-miR-130a-3p, hsa-miR-765, hsa-miR-4802-5p, hsa-miR-6803-5p, hsa-miR-513a-5p, hsa-miR-6731-5p, hsa-miR-101-3p, hsa-miR-4789-3p, hsa-miR-6752-5p, hsa-miR-8085, hsa-miR-3180-5p, hsa-miR-4488, hsa-miR-4639-5p, hsa-let-7a-5p, hsa-miR-1470, hsa-miR-335-5p, hsa-miR-365a-3p, hsa-miR-3681-3p, hsa-miR-6791-5p, hsa-miR-548ag, hsa-miR-133a-5p, hsa-miR-548x-3p, hsa-miR-18a-5p, hsa-miR-6835-5p, hsa-miR-5692a,
hsa-miR-1285-3p, hsa-miR-4467, hsa-miR-6739-3p, hsa-miR-3960, hsa-miR-570-5p, hsa-miR-448, hsa-miR-4667-3p, hsa-miR-7111-3p, hsa-miR-5011-3p, hsa-miR-3692-3p, hsa-miR-519b-3p, hsa-miR-548ae-3p, hsa-miR-3187-5p, hsa-miR-221-3p, hsa-miR-92a-3p, hsa-miR-6779-3p, hsa-miR-548ah-5p, hsa-miR-181a-5p, hsa-miR-7107-3p, hsa-miR-27b-3p, hsa-miR-4292, hsa-miR-3180-3p, hsa-miR-17-5p, hsa-miR-6875-3p, hsa-miR-4445-5p,
hsa-miR-615-3p, hsa-miR-22-5p, hsa-miR-215-5p, hsa-miR-4295, hsa-miR-378a-3p, hsa-miR-5582-3p, hsa-miR-6853-5p, hsa-miR-4697-5p, hsa-miR-1266-3p, hsa-miR-4690-3p, hsa-miR-6860, hsa-miR-551b-5p, hsa-miR-128-3p, hsa-miR-548aq-3p, hsa-miR-148a-3p, hsa-miR-4677-5p, hsa-miR-675-5p, hsa-miR-6885-3p, hsa-miR-375-3p, hsa-miR-548am-3p, hsa-miR-7152-5p, hsa-miR-218-5p, hsa-miR-6805-5p, hsa-miR-5685, hsa-miR-301a-3p,
hsa-miR-93-5p, hsa-miR-125b-5p, hsa-miR-519d-3p, hsa-miR-612, hsa-miR-495-3p, hsa-miR-7111-5p, hsa-miR-30a-5p, hsa-miR-5189-5p, hsa-miR-532-5p, hsa-miR-27a-3p, hsa-miR-145-5p, hsa-miR-4308, hsa-miR-3175, hsa-miR-6795-5p, hsa-miR-3609, hsa-miR-1179, hsa-miR-20b-5p, hsa-miR-4327, hsa-miR-615-5p, hsa-miR-3196, hsa-miR-922, hsa-miR-100-3p, hsa-miR-558, hsa-miR-4310, hsa-miR-6769b-3p,
hsa-miR-423-5p, hsa-miR-4487, hsa-miR-2116-5p, hsa-miR-7154-3p, hsa-miR-766-5p, hsa-miR-548ai, hsa-miR-519a-3p, hsa-miR-3137, hsa-miR-6894-5p, hsa-miR-4796-3p, hsa-miR-939-3p, hsa-miR-6839-5p, hsa-miR-3160-5p, hsa-miR-140-3p, hsa-miR-4273, hsa-miR-4530, hsa-miR-5698, hsa-miR-3183, hsa-miR-6842-5p, hsa-miR-624-3p, hsa-miR-548aj-3p, hsa-miR-4762-5p, hsa-miR-365b-3p, hsa-miR-7110-5p, hsa-miR-148b-3p,
hsa-miR-2115-3p, hsa-miR-20a-5p, hsa-miR-7157-5p, hsa-miR-519c-3p, hsa-miR-4497, hsa-miR-4446-5p, hsa-miR-7156-5p, hsa-miR-642a-5p, hsa-miR-4755-5p, hsa-miR-637, hsa-miR-335-3p, hsa-miR-548ah-3p, hsa-miR-6887-5p, hsa-miR-6753-3p, hsa-miR-20b-3p, hsa-miR-4723-3p, hsa-miR-144-5p, hsa-miR-6870-5p, hsa-miR-3160-3p, hsa-miR-4490, hsa-miR-378j, hsa-miR-153-3p, hsa-miR-548ba, hsa-miR-155-5p, hsa-miR-526b-3p,
hsa-miR-6721-5p, hsa-miR-4731-5p, hsa-miR-141-5p, hsa-miR-8072, hsa-miR-3180, hsa-let-7b-5p, hsa-miR-130b-3p, hsa-miR-216a-3p, hsa-miR-605-5p, hsa-miR-377-3p, hsa-miR-548j-3p, hsa-miR-4723-5p, hsa-miR-1237-5p, hsa-miR-106b-5p, hsa-miR-6751-5p, hsa-miR-106a-5p, hsa-miR-6816-5p, hsa-miR-8485, hsa-miR-9-5p, hsa-miR-5006-3p
